Gene list: TG(14:0/22:2(13Z,16Z)/22:1(13Z))
Species: Homo sapiens
Database: Harmonizome dataset HMDB Metabolites of Enzymes
Link: http://www.hmdb.ca/metabolites/HMDB42674
Set type: metabolite
Association: protein-metabolite associations by manual literature curation
Measurement: association by literature curation

Genes (34):
- SLC27A1 (solute carrier family 27 member 1)
- CES1 (carboxylesterase 1)
- CPT2 (carnitine palmitoyltransferase 2)
- CETP (cholesteryl ester transfer protein)
- MOGAT1 (monoacylglycerol O-acyltransferase 1)
- CEL (carboxyl ester lipase)
- APOA5 (apolipoprotein A5)
- DGAT1 (diacylglycerol O-acyltransferase 1)
- APOB (apolipoprotein B)
- MGLL (monoglyceride lipase)
- APOA1 (apolipoprotein A1)
- P4HB (prolyl 4-hydroxylase subunit beta)
- LIPG (lipase G, endothelial type)
- PNLIPRP2 (pancreatic lipase related protein 2 (gene/pseudogene))
- CD36 (CD36 molecule (CD36 blood group))
- APOC3 (apolipoprotein C3)
- PNLIPRP1 (pancreatic lipase related protein 1)
- APOA4 (apolipoprotein A4)
- MTTP (microsomal triglyceride transfer protein)
- MOGAT2 (monoacylglycerol O-acyltransferase 2)
- PNPLA3 (patatin like domain 3, 1-acylglycerol-3-phosphate O-acyltransferase)
- DGAT2 (diacylglycerol O-acyltransferase 2)
- PNPLA4 (patatin like domain 4, phospholipase and triacylglycerol lipase)
- APOE (apolipoprotein E)
- MOGAT3 (monoacylglycerol O-acyltransferase 3)
- CPT1A (carnitine palmitoyltransferase 1A)
- LIPA (lipase A, lysosomal acid type)
- CPT1B (carnitine palmitoyltransferase 1B)
- LIPC (lipase C, hepatic type)
- LIPF (lipase F, gastric type)
- PNLIP (pancreatic lipase)
- PLB1 (phospholipase B1)
- LIPE (lipase E, hormone sensitive type)
- LPL (lipoprotein lipase)
